Compounds and their targets, Probes & Drugs
Organism: Homo sapiens
Each line gives the genes, then the name.

SCN5A (biochemical pActivity 4.92; cellular pActivity 4.92); SCN9A (biochemical pActivity 6.54; cellular pActivity 6.54) -> PD191967
SCN5A (biochemical pActivity 4.92; cellular pActivity 4.92); SCN9A (biochemical pActivity 7.0; cellular pActivity 7.0) -> PD192222
SCN5A (biochemical pActivity 4.92; cellular pActivity 4.92); SCN9A (biochemical pActivity 7.23; cellular pActivity 7.23) -> PD190129
SCN5A (biochemical pActivity 4.92; cellular pActivity 4.92); SCN9A (biochemical pActivity 7.2; cellular pActivity 7.2) -> PD192324
SCN5A (biochemical pActivity 4.92; cellular pActivity 4.93); SCN9A (biochemical pActivity 7.29; cellular pActivity 7.29) -> PD190505
SCN5A (biochemical pActivity 4.94; cellular pActivity 4.94); SCN9A (biochemical pActivity 6.82; cellular pActivity 6.82) -> PD192417
SCN5A (biochemical pActivity 4.95); SCN9A (biochemical pActivity 6.72; cellular pActivity 6.72) -> PD191985
SCN5A (biochemical pActivity 4.96); KCNH2 (biochemical pActivity 5.22) -> PD191519
SCN5A (biochemical pActivity 4.96; cellular pActivity 4.96); SCN9A (biochemical pActivity 5.09; cellular pActivity 5.09) -> PD191988
SCN5A (biochemical pActivity 4.96; cellular pActivity 4.96); SCN9A (biochemical pActivity 7.12; cellular pActivity 7.12) -> PD190226
SCN5A (biochemical pActivity 4.96; cellular pActivity 4.96); SCN9A (biochemical pActivity 7.21; cellular pActivity 7.21) -> PD191744
SCN5A (biochemical pActivity 4.96; cellular pActivity 4.96); SCN9A (biochemical pActivity 7.36; cellular pActivity 7.36) -> PD192339
SCN5A (biochemical pActivity 4.98; cellular pActivity 4.98); SCN2A (biochemical pActivity 5.31; cellular pActivity 5.3) -> PD189505
SCN5A (biochemical pActivity 5.0); EPHX1 (biochemical pActivity 4.66); EPHX2 (biochemical pActivity 7.85) -> PD189948
SCN5A (biochemical pActivity 5.0); KCNH2 (biochemical pActivity 4.7); SCN9A (biochemical pActivity 6.7; cellular pActivity 6.7) -> PD190454
SCN5A (biochemical pActivity 5.01; cellular pActivity 5.01) -> PD192076
SCN5A (biochemical pActivity 5.01; cellular pActivity 5.01); SCN9A (biochemical pActivity 5.92; cellular pActivity 5.92); KCNH2 (cellular pActivity 5.31) -> PD190218
SCN5A (biochemical pActivity 5.01; cellular pActivity 5.01); SCN9A (biochemical pActivity 6.7; cellular pActivity 6.7) -> PD191814
SCN5A (biochemical pActivity 5.01; cellular pActivity 5.01); SCN9A (biochemical pActivity 7.42; cellular pActivity 7.42) -> PD191970
SCN5A (biochemical pActivity 5.02; cellular pActivity 5.02); SCN9A (biochemical pActivity 6.54; cellular pActivity 6.54) -> PD192314
SCN5A (biochemical pActivity 5.03; cellular pActivity 5.03); SCN9A (biochemical pActivity 6.7; cellular pActivity 6.7) -> PD192403
SCN5A (biochemical pActivity 5.04; cellular pActivity 5.04); SCN9A (biochemical pActivity 6.46; cellular pActivity 6.46) -> PD190412
SCN5A (biochemical pActivity 5.05) -> PD190254
SCN5A (biochemical pActivity 5.05; cellular pActivity 5.05); SCN9A (biochemical pActivity 6.24; cellular pActivity 6.24); KCNH2 (cellular pActivity 5.05) -> PD189725
SCN5A (biochemical pActivity 5.05; cellular pActivity 5.05); SCN9A (biochemical pActivity 6.8; cellular pActivity 6.8) -> PD192378
SCN5A (biochemical pActivity 5.06); SCN9A (biochemical pActivity 5.38; cellular pActivity 5.38) -> PD191957
SCN5A (biochemical pActivity 5.06; cellular pActivity 5.06); SCN9A (biochemical pActivity 6.46; cellular pActivity 6.46); KCNH2 (cellular pActivity 5.03) -> PD189716
SCN5A (biochemical pActivity 5.06; cellular pActivity 5.06); SCN9A (biochemical pActivity 7.62; cellular pActivity 7.62) -> PD189406
SCN5A (biochemical pActivity 5.06; cellular pActivity 5.06); SCN9A (biochemical pActivity 7.64; cellular pActivity 7.64) -> PD189415
SCN5A (biochemical pActivity 5.07; cellular pActivity 5.07); SCN9A (biochemical pActivity 5.51; cellular pActivity 5.51) -> PD189726
SCN5A (biochemical pActivity 5.07; cellular pActivity 5.07); SCN9A (biochemical pActivity 6.79; cellular pActivity 6.79) -> PD189436
SCN5A (biochemical pActivity 5.08); SCN9A (biochemical pActivity 6.91; cellular pActivity 6.91) -> PD191980
SCN5A (biochemical pActivity 5.08; cellular pActivity 5.08); SCN9A (biochemical pActivity 6.39; cellular pActivity 6.39) -> PD190411
SCN5A (biochemical pActivity 5.08; cellular pActivity 5.08); SCN9A (biochemical pActivity 7.1; cellular pActivity 7.1) -> PD192318
SCN5A (biochemical pActivity 5.08; cellular pActivity 5.08); SCN9A (biochemical pActivity 7.54; cellular pActivity 7.54) -> PD191972
SCN5A (biochemical pActivity 5.09; cellular pActivity 5.09); SCN9A (biochemical pActivity 6.25; cellular pActivity 6.25) -> PD190030
SCN5A (biochemical pActivity 5.09; cellular pActivity 5.09); SCN9A (biochemical pActivity 6.8; cellular pActivity 6.8) -> PD190031
SCN5A (biochemical pActivity 5.0; cellular pActivity 5.0); SCN9A (biochemical pActivity 6.66; cellular pActivity 6.66) -> PD192220
SCN5A (biochemical pActivity 5.0; cellular pActivity 5.0); SCN9A (biochemical pActivity 6.6; cellular pActivity 6.6); KCNH2 (cellular pActivity 4.8) -> PD190251
SCN5A (biochemical pActivity 5.1) -> PD191921
